muscle tissue morphogenesis
Mus musculus, Gene Ontology annotations

The process in which the anatomical structures of muscle tissue are generated and organized. Muscle tissue consists of a set of cells that are part of an organ and carry out a contractive function.

Identifier: GO:0060415
Parent terms: is a tissue morphogenesis; part of muscle organ morphogenesis
Child terms with annotated genes: muscular septum morphogenesis (5); cardiac muscle tissue morphogenesis (72); aorta smooth muscle tissue morphogenesis (6)
Aspect: biological process
Evidence codes: IGI genetic interaction; IMP mutant phenotype

Genes annotated directly (6):
- Shox2 (SHOX homeobox 2): involved in, IMP PMID:21156168
- Myf5 (myogenic factor 5): acts upstream of or within, IGI with Pax7 PMID:19531352; IMP PMID:19531352
- Adarb1 (adenosine deaminase, RNA-specific, B1): acts upstream of or within, IMP PMID:20826656
- Myf6 (myogenic factor 6): acts upstream of or within, IMP PMID:19531352
- Tbx1 (T-box 1): acts upstream of or within, IMP PMID:19531352
- Pax7 (paired box 7): acts upstream of or within, IGI with Myf5 PMID:19531352

Further genes annotated to more specific terms (80):
- Mylk (myosin, light polypeptide kinase)
- Bmp2 (bone morphogenetic protein 2)
- Tcap (titin-cap)
- Tgfbr1 (transforming growth factor, beta receptor I)
- Hey2 (hairy/enhancer-of-split related with YRPW motif 2)
- Tnni1 (troponin I, skeletal, slow 1)
- Ccm2l (cerebral cavernous malformation 2-like)
- Bmpr1a (bone morphogenetic protein receptor, type 1A)
- Col11a1 (collagen, type XI, alpha 1)
- Smad7 (SMAD family member 7)
- Chd7 (chromodomain helicase DNA binding protein 7)
- Ryr2 (ryanodine receptor 2, cardiac)
- Fgfr2 (fibroblast growth factor receptor 2)
- Mylk2 (myosin, light polypeptide kinase 2, skeletal muscle)
- Naglu (alpha-N-acetylglucosaminidase (Sanfilippo disease IIIB))
- Zfpm1 (zinc finger protein, multitype 1)
- Hand1 (heart and neural crest derivatives expressed 1)
- Ednra (endothelin receptor type A)
- Eng (endoglin)
- Ankrd1 (ankyrin repeat domain 1)
- Nrg1 (neuregulin 1)
- Xirp2 (xin actin-binding repeat containing 2)
- Efemp2 (epidermal growth factor-containing fibulin-like extracellular matrix protein 2)
- Foxc2 (forkhead box C2)
- Foxc1 (forkhead box C1)
- Zfpm2 (zinc finger protein, multitype 2)
- Lrp2 (low density lipoprotein receptor-related protein 2)
- Tbx20 (T-box 20)
- Tnnc1 (troponin C, cardiac/slow skeletal)
- Mir143 (microRNA 143)
- Myl3 (myosin, light polypeptide 3)
- Bcl2l13 (BCL2 like 13)
- Mir145a (microRNA 145a)
- Klk1b1 (kallikrein 1-related peptidase b1)
- Foxh1 (forkhead box H1)
- Actc1 (actin, alpha, cardiac muscle 1)
- Hey1 (hairy/enhancer-of-split related with YRPW motif 1)
- Sirt6 (sirtuin 6)
- Heg1 (heart development protein with EGF-like domains 1)
- Med1 (mediator complex subunit 1)
- Angpt1 (angiopoietin 1)
- Ttn (titin)
- Vangl2 (VANGL planar cell polarity 2)
- Prox1 (prospero homeobox 1)
- Tgfb2 (transforming growth factor, beta 2)
- Tgfbr3 (transforming growth factor, beta receptor III)
- S1pr1 (sphingosine-1-phosphate receptor 1)
- Ly6e (lymphocyte antigen 6 family member E)
- Ctnnb1 (catenin beta 1)
- Mybpc3 (myosin binding protein C, cardiac)
- Rxra (retinoid X receptor alpha)
- Myh6 (myosin, heavy polypeptide 6, cardiac muscle, alpha)
- Dsp (desmoplakin)
- Egln1 (egl-9 family hypoxia-inducible factor 1)
- Pkp2 (plakophilin 2)
- Col3a1 (collagen, type III, alpha 1)
- Tnni3 (troponin I, cardiac 3)
- Rbpj (recombination signal binding protein for immunoglobulin kappa J region)
- Bmp10 (bone morphogenetic protein 10)
- Fkbp1a (FK506 binding protein 1a)
- Tgfb1 (transforming growth factor, beta 1)
- Nog (noggin)
- Tnnt2 (troponin T2, cardiac)
- Wnt2 (WNT family member 2)
- Ptcd2 (pentatricopeptide repeat domain 2)
- Myl2 (myosin, light polypeptide 2, regulatory, cardiac, slow)
- Myh7 (myosin, heavy polypeptide 7, cardiac muscle, beta)
- Pitx2 (paired-like homeodomain transcription factor 2)
- Isl1 (ISL1 transcription factor, LIM/homeodomain)
- Fzd1 (frizzled class receptor 1)
- Nkx2-5 (NK2 homeobox 5)
- Tpm1 (tropomyosin 1, alpha)
- Notch1 (notch 1)
- Ube4b (ubiquitination factor E4B)
- Smad4 (SMAD family member 4)
- Fzd2 (frizzled class receptor 2)
- Epor (erythropoietin receptor)
- Pou4f1 (POU domain, class 4, transcription factor 1)
- Dll4 (delta like canonical Notch ligand 4)
- Epo (erythropoietin)
